Homeostatic microglial cell, Brain
Mus musculus, CellMarker 2.0

Papers: Microglia-organized scar-free spinal cord repair in neonatal mice. Nature 2020 (PMID 33029008)
Tissue: Brain
Condition: normal

Marker genes (3):
- P2ry12 (purinergic receptor P2Y, G-protein coupled 12): experiment (PMID 33029008)
- Siglech (sialic acid binding Ig-like lectin H): experiment (PMID 33029008)
- Tmem119 (transmembrane protein 119): experiment (PMID 33029008)
